GO term: mesonephric epithelium development
Species: Homo sapiens
Database: Gene Ontology annotations
Description: The process whose specific outcome is the progression of an epithelium in the mesonephros over time, from its formation to the mature structure. An epithelium is a tissue that covers the internal or external surfaces of an anatomical structure.
Identifier: GO:0072163
Parent terms: is a kidney epithelium development; part of mesonephros development
Child terms with annotated genes: mesonephric tubule development (57)
Aspect: biological process
Evidence codes: IDA direct assay

Genes annotated directly (1):
- FGF1 (fibroblast growth factor 1): involved in, IDA PMID:11731227

Further genes annotated to more specific terms (56):
HOXA11, SMAD2, NPNT, GPC3, SALL1, BMP4, SMAD1, KIF26B, SMAD5, FGF2, FGFR2, SHH, BMPER, SMAD7, ARG2, SIM1, CALB1, GATA3, LHX1, HS3ST3B1, FOXJ1, EPCAM, CITED1, GREM1, PKD1,
GDNF, TCF21, CER1, PAX2, MYC, SLIT2, PKD2, FOXC1, SMAD3, ROBO2, HOXD11, SMAD6, SIX1, WNT11, TMEM59L, PAX8, TGFB1, NOG, WT1, SFRP1, CAT, CRLF1, BMP7, BMP2, HS3ST3A1,
OSR1, SDC4, SOX9, FOXD1, TACSTD2, HES1
